Organism: Homo sapiens
Source: Enrichr library DisGeNET
Set type: genes associated with a disease
Resource: https://www.disgenet.org

Genes (15):
CASP3, CASP8, EIF2S1, EPHB2, IFNAR1, IFNB1, IRF3, IRF5, MAPK1, MAPK3, PLAAT4, PTCH1, RIGI, STAT1, TNFSF10

Gene list: Reoviridae Infections
